# fibroblast growth factor receptor signaling pathway involved in neural plate anterior/posterior pattern formation (GO:0060825)

Organism: Homo sapiens
Source: miEAA, GO Annotations indirect mature

microRNAs (1):
- hsa-miR-200c-3p
